Organism: Caenorhabditis elegans
Source: WormBase anatomy annotations (part 1 of 2)

Genes expressed here: enriched, WBPaper00036375 (1942):
C27D8.3, M117.1, D1025.1, unc-3, fbxl-5, lag-1, nhr-115, ZK632.9, cyp-35D1, unc-13, cdc-37, T04B2.3, F28H6.4, cpna-1, F52G2.3, cyld-1, R07B1.7, cnnm-1, unc-86, ufbp-1, F49E10.2, fbxl-1, plpp-1.1, nrx-1, fbxa-47,
ncl-1, F53B3.5, C35D10.1, klu-2, F35F10.6, F33D4.6, atat-2, pho-12, nhr-202, cbpl-1, fmi-1, lin-24, immt-1, dnpp-1, F44E5.4, F22H10.3, pac-1, nhr-50, tln-1, C56E10.3, anoh-1, C18D4.8, exoc-8, Y71H2AM.14, swt-1,
cap-1, peli-1, flr-4, tyr-6, dpy-20, qui-1, hum-1, best-22, daz-1, T05C1.1, snf-1, par-2, gei-6, R04E5.7, T06G6.6, Y17G7B.8, ztf-2, cyp-35C1, rbf-1, tag-340, rig-3, nsf-1, hpo-11, F26E4.7, hecw-1,
acy-1, nlp-99, math-40, T26C5.2, sos-1, aspm-1, F17A9.4, arl-8, mfb-1, cdk-9, tbc-16, tat-3, scd-2, cst-1, Y102A11A.1, F54H5.5, ctr-9, slc-17.3, cfim-2, sma-3, lin-1, mfsd-10, nhr-80, srlf-3, F58H10.1,
rei-2, madf-5, ttbk-7, K07E3.1, lpr-5, gei-8, F20D1.3, mdt-30, nhr-110, acs-13, F41E6.12, sax-1, F20G2.3, ptp-4A2, fkh-7, gtap-2, Y37H2C.1, mig-38, C09F9.2, hum-7, F09G8.7, xbp-1, tyra-2, srsx-34, nep-12,
sec-3, jip-1, K10G4.3, snet-1, M01E5.3, sel-5, nhr-116, cki-1, chtb-1, C05C8.7, pold-1, F02C12.3, T18D3.6, cpr-4, eri-9, lec-1, asic-1, aap-1, H03E18.1, lin-23, kola-1, sir-2.2, ceh-58, btb-21, hrpa-1,
F42H10.3, kdin-1, ckc-1, natc-2, ceh-34, mekk-3, clec-67, xbx-6, gly-11, R01E6.7, sql-1, F18H3.4, Y17G9B.8, lin-26, K11H12.8, wrt-4, F25H2.12, abu-12, nosr-1, lsy-2, pup-2, klc-2, ttll-4, scyl-1, F09C8.1,
prx-1, agt-2, K10D11.3, aars-1, T12G3.2, T08B2.4, dlg-1, F53A9.1, daf-14, Y51F10.7, Y64H9A.2, bed-3, ccep-135, tiam-1, H34I24.2, cyp-13B1, eea-1, lpr-1, clc-14, ceh-37, ccdc-55, soc-1, K09C4.5, F35G2.1, men-1,
T09E11.11, H11E01.3, ceh-100, unk-1, ncs-2, E01G6.2, utx-1, aat-3, melo-1, F09C8.2, sel-2, R10H10.4, Y54G2A.26, pix-1, cdt-2, ifc-2, pdzd-8, Y110A7A.7, T11G6.5, egl-18, T28B11.1, add-1, slc-17.4, wrt-10, ZK180.6,
C02B8.3, K04C1.2, selt-1.1, Y17G7B.17, hsb-1, H41C03.1, clec-45, ztf-3, ztf-22, apg-1, C47E12.3, Y105E8A.1, klf-3, cfz-2, hmp-1, tps-1, mab-10, dpy-22, F53A9.6, T23F6.5, skat-1, D1005.2, ugt-19, F19B2.5, lmd-2,
F56H11.2, ifo-1, Y39D8A.1, sgt-1, Y54G11A.7, zig-8, kin-2, F53F1.3, snt-1, nhr-90, cpna-2, gldi-8, osm-11, cids-2, elks-1, F45F2.9, epg-4, nceh-1, F54C9.9, abts-4, D1054.5, figo-1, rig-6, aakg-2, F55A12.5,
ikke-1, kgb-2, B0041.5, ZC239.6, fum-1, acn-1, spat-2, gba-3, sbt-1, txdc-12.2, iglr-2, eat-20, F37A8.5, smgl-2, noah-2, gon-2, tbc-12, chd-3, cyp-36A1, hsr-9, cosa-1, fln-2, rbm-25, bed-2, exos-3,
lrp-1, pacs-1, T04F3.1, tomm-70, C11D2.3, tbx-2, pmk-1, H43E16.1, nadk-2, nas-4, C06E4.2, glr-5, dnj-1, inx-7, die-1, xnp-1, unc-132, idpp-1, dcp-66, scav-3, daf-28, rho-1, ell-1, unc-50, F41C3.11,
mtm-3, ZK757.2, Y45G12C.1, nhr-71, M01B2.10, egl-19, idh-1, phm-2, tkt-1, F33D4.4, sym-1, C53B7.3, Y32H12A.6, hzl-1, twk-43, noca-2, pygo-1, sma-10, lin-42, grl-7, nas-37, mml-1, npr-12, M05B5.3, rike-1,
F18C5.10, F40E10.5, Y105E8B.7, lgc-4, R10E4.3, T16H12.3, clec-4, clec-178, unc-69, unc-41, nhr-180, tub-2, Y39A1A.24, C14C6.5, F44E5.5, T25B6.6, mbl-1, Y48E1B.3, F46B6.4, PDB1.1, C17H11.1, mkk-4, F58D5.5, F40F4.7, rgs-2,
T12D8.5, sop-2, F56D2.3, Y11D7A.5, zer-1, sqst-2, C34H4.2, myo-1, frm-4, sma-2, set-26, Y59E9AL.4, ZK858.5, ncs-5, lron-9, F20A1.6, ttc-17, T21H3.5, B0395.3, tcl-2, crh-2, slcr-46.1, F10G7.9, exc-7, dnj-19,
coh-1, clec-180, gpcp-1, rab-14, osta-2, zip-12, gtbp-1, pkc-2, zfyv-19, sipa-1, unc-57, Y45G5AM.6, unc-11, ift-81, odr-4, unc-79, his-24, F54E4.3, try-12, ced-1, ets-4, Y37A1B.7, ist-1, rpl-7A, gldi-11,
elt-6, C49C3.15, tam-1, ztf-17, trap-3, Y9D1A.1, sphk-1, gtf-2H2C, F10G8.8, usp-46, pals-6, set-25, sqst-1, zak-1, H25P19.1, ppm-2, Y39B6A.1, pis-1, phac-1, pptr-2, Y56A3A.33, ZK287.1, cutl-20, W03G11.3, degt-1,
smg-4, efhd-1, cla-1, B0035.15, btbd-10, unc-44, T07G12.3, K07B1.7, ifc-1, gpb-2, C01F1.5, W08F4.12, let-363, paqr-1, mig-15, ift-43, thoc-2, F08G12.1, unc-25, F21C10.3, ctl-2, sup-17, R07E3.6, atgl-1, mdl-1,
C12D12.1, ztf-6, C02B10.3, klp-11, Y9D1A.2, pha-4, sago-2, ppfr-1, mtm-10, cdh-7, C33D9.5, H18N23.2, B0303.11, vep-1, F49E2.5, lact-3, igdb-2, wago-4, Y62H9A.13, C05D2.8, rcd-1, F55A11.1, tsp-7, sfrp-1, C53C11.4,
dnj-17, him-1, Y73B3A.9, gmps-1, rml-4, vps-53, F55D10.4, C17C3.1, Y46D2A.2, efn-4, nuaf-6, lam-3, sec-5, F59B1.2, haf-9, rpa-4, herc-1, pxf-1, ZK822.1, gba-1, hsp-16.1, ZK470.2, R04E5.8, unc-96, magu-3,
rnp-5, exos-4.1, pde-4, Y73B3A.18, lin-29, C44H9.6, pbrm-1, glc-1, ptr-4, pef-1, R07C12.4, flh-2, str-268, magu-2, wbp-2, C17F4.2, rab-5, Y37A1A.4, ptpn-22, mgl-2, frm-2, sams-1, egl-8, C34F6.10, tos-1,
C09D4.4, T04G9.4, ptp-1, pcdr-1, R04E5.9, C44F1.1, kcc-1, nlp-55, B0511.2, cbp-1, rund-1, F17C11.4, Y105C5A.1, ptp-3, nlr-1, Y73F8A.13, mgrn-1, syx-3, unc-62, zfp-1, R01E6.2, dpy-2, C16A11.5, syx-16, rabr-1,
W05B5.1, T28F4.4, Y7A5A.3, scbp-2, rbc-1, flp-12, F16C3.1, uad-2, F11E6.8, sups-1, coa-6, suca-1, hlh-30, pat-12, lfe-2, lec-10, gfat-1, rab-7, rfc-1, cyp-25A5, prpf-4, dhp-1, hsp-16.49, Y102A11A.3, K02E10.4,
F46F11.8, ttn-1, nhr-68, mdmh-35, hpk-1, gei-13, prx-10, dep-1, gtnt-16, F59E12.6, K08E7.5, cah-1, Y41D4B.17, zyx-1, pgp-9, zip-8, F52G3.1, lin-14, F28D9.4, unc-10, Y50D4A.1, T22F7.4, vha-10, cars-2, rsbp-1,
luc-7L3, dhhc-2, dop-1, Y50D7A.1, dnj-14, Y75B8A.32, Y43F8B.14, vps-35, ugt-48, swan-1, W03D2.6, erfa-1, unc-70, sad-1, lin-9, dyf-4, svh-5, W01B11.6, ddn-2, F10E7.11, yap-1, mab-31, pgp-1, C35E7.11, ugt-57,
hsp-4, cit-1.2, T09F3.2, lis-1, mog-3, Y57G11C.18, glo-3, nep-17, prk-1, dpy-9, gakh-1, lpr-4, wdr-5.1, ptp-2, emb-8, agxt-1, C31H2.4, lin-41, swp-1, T22F3.2, pan-1, vps-72, skn-1, K02C4.2, goa-1,
C56G2.15, fubl-1, swsn-1, rpl-31, C14C11.4, madd-4, B0310.2, unc-80, R06C7.2, faxc-2, syd-1, Y113G7B.14, Y57G11C.31, sdhb-1, best-9, miro-1, tpa-1, cpr-2, sma-4, itsn-1, hpo-34, afd-1, elof-1, arrd-7, ift-74,
R10E8.3, T16G1.9, frm-3, F26C11.1, ghi-1, R119.5, sut-2, Y50D4B.4, C50E3.5, enu-3.5, lido-7, Y59C2A.3, atf-4, mlk-1, hil-7, C45G9.2, F37H8.2, sur-7, vha-20, pgk-1, pek-1, F19B10.10, mtcl-1, unc-2, W05H7.1,
bcc-1, C01B9.1, dip-2, alh-8, Y106G6G.2, F57G12.2, itx-1, nep-11, arx-3, acy-3, ucr-2.3, F13H8.1, C49A9.4, W03G1.2, hlb-1, C34F6.9, mrp-5, hrdl-1, nhr-112, sptl-2, abu-13, laat-1, F13D11.3, cct-8, R03E9.2,
ari-2, nhr-56, tba-7, ifta-1, tmd-2, Y39G8B.7, pqn-53, T02E9.5, lin-59, F15E6.6, lat-1, eff-1, acly-1, R02F11.2, Y46G5A.29, F10E9.3, tag-244, lst-6, hrg-9, lir-1, Y82E9BR.5, slc-9B.1, F12F6.1, srlf-30, ape-1,
scd-1, nekl-3, F09G2.1, pak-1, alr-1, R07G3.7, grl-10, hsp-3, nhr-46, F45F2.10, W01C9.2, cct-2, asd-1, best-8, pmp-3, ced-12, Y119C1B.10, Y38A10A.2, col-128, lst-4, C31H5.5, tgn-38, T22C8.3, BAH-4, C36B7.6,
ntl-2.2, hpo-19, camt-1, pdp-1, F48G7.4, edc-4, Y6G8.2, pugs-2, tra-4, F46C5.6, C05E11.3, F07C6.4, adm-2, atx-2, cgp-1, osm-12, gpb-1, golg-2, F45D3.4, nhr-142, gsa-1, C14B1.3, C48D1.1, kreg-1, bah-2,
smap-1, glt-1, akap-1, gei-15, T07D3.4, gln-3, nhr-10, F53B6.7, gopc-1, Y79H2A.3, dgk-2, W03B1.3, Y75B8A.39, Y113G7A.12, taf-10, sqt-1, F32B5.7, nhr-44, nhr-195, anoh-2, twk-25, dlst-1, cdh-1, bet-1, odd-2,
ubxn-3, oac-14, B0353.1, C35B8.3, T01H3.2, nhr-6, R08D7.4, fbxa-187, avr-14, elt-3, nrde-1, mcm-3AP, C11H1.7, hrg-13, C06B8.7, egl-3, cnt-2, plst-1, apd-3, flp-2, nhr-98, K04G2.7, nhr-245, dpf-3, K02F2.5,
F36D4.5, dpy-8, cup-16, npp-8, sec-24.1, fut-1, gdi-1, Y22D7AR.6, nhr-7, srlf-19, abt-4, unc-16, flwr-1, dcn-1, odc-1, Y53G8AR.8, F28C1.1, ndrr-2, ncam-1, K03H1.7, C01H6.3, nhr-4, fbxa-209, snx-13, mep-1,
let-756, arrd-22, let-607, C50D2.6, igcm-4, syd-9, F52H2.5, maph-1.1, cyy-1, K07C5.3, cdc-14, mec-8, acs-1, cest-33, F57B1.5, K02D10.3, math-26, gar-2, akt-2, casc-3, F53A10.2, vti-1, pugs-1, cogc-8, C02F5.12,
ced-5, cog-1, B0001.3, cec-1, F32H2.6, T04C9.1, nhr-1, mvk-1, cdk-5, zfp-2, peb-1, zip-2, vacl-14, R151.8, nse-1, swsn-3, F46H5.4, B0507.3, eat-17, nfm-1, spk-1, fcp-1, F12A10.2, C14B9.2, fkb-7,
F58H1.5, cdap-2, dgn-1, zgpa-1, klp-12, unc-30, T23B5.3, ceh-32, idpp-16, mai-1, 2L52.1, cyp-33E1, elt-2, dkf-1, T20F10.2, magu-4, Y54G2A.28, gst-26, clh-2, T24B8.3, T19D7.5, Y45G5AM.9, glb-26, myo-3, sdn-1,
lin-17, cam-1, pcm-1, sam-4, dys-1, sec-62, F45D3.2, K10D11.6, R74.8, egl-44, nhr-101, unc-49, K10D3.4, C56A3.4, acl-1, sec-15, T28A8.5, shk-1, acp-6, drp-1, soc-3, W05H9.2, F46H5.2, eri-6, F30A10.3,
R02D3.8, sftb-1, F21D5.5, copb-2, mak-2, scm-1, gei-3, lgl-1, F23H11.2, ubc-20, gst-42, gcy-28, pdfr-1, daf-3, attf-4, elf-1, aak-1, daf-19, F46C8.8, ddx-17, srdf-2.2, daf-4, K04F10.1, clec-187, T05A12.4,
tbc-2, fkh-9, cdk-12, madf-3, scav-4, hpo-6, catp-6, abts-1, nhr-66, unc-53, srp-7, hgap-2, brf-1, ogt-1, F22B7.9, atf-2, F09G8.5, F26F12.3, F25E5.1, zipt-11, wdr-23, somi-1, gap-2, math-27, rnt-1,
F21F3.6, F13C5.2, cat-6, cal-1, mboa-3, F47G4.4, cogc-2, Y54B9A.1, talp-3, Y55B1AR.2, gld-2, T23G7.3, jhdm-1, myrf-2, fcho-1, fkh-8, serp-1.1, sax-3, cutl-24, nhr-179, cni-1, chd-7, ugt-50, apl-1, Y5F2A.4,
T05F1.11, mboa-2, rbr-2, tra-2, cki-2, mbk-2, blmp-1, sol-1, paa-1, rege-1, aakg-5, clc-3, pnp-1, hpo-27, F54D8.6, tol-1, pqe-1, gadr-6, let-502, gpn-1, dop-6, sma-9, ZC262.2, mrck-1, ttr-39,
pha-1, plc-2, ddo-2, famk-1, D2096.11, nhr-201, Y49E10.21, Y48A6C.1, cdh-10, C54E4.4, agef-1, ints-11, T10B11.6, ctbp-1, kin-29, nlp-101, cnt-1, znf-598, hsp-60, slo-2, D1054.1, sek-3, pccb-1, sup-35, C03H5.6,
ceh-48, C05D12.4, F57A8.1, bigr-1, F58E2.3, hsp-110, C32F10.4, B0244.10, acr-8, crp-1, T22C1.6, pes-4, F25B5.6, F44E2.3, T01B6.1, atp-4, T08B1.1, scpl-3, R07B1.6, T22B7.4, K09E4.4, pcyt-1, mltn-9, farl-11, pkc-1,
T07E3.4, pqm-1, C18A3.3, F09E5.10, inx-19, R05D3.12, ZK131.11, adt-2, nhr-190, pry-1, lhgd-1, Y40C5A.4, emb-30, T10H10.2, kgb-1, lfi-1, vab-3, sid-3, rfs-1, unc-89, F28H6.6, unc-77, dnbp-1, gcc-1, phf-15,
hipr-1, pst-1, K04B12.2, tdp-1, mut-7, nrfl-1, F59E12.9, lin-10, Y47H10A.5, cyl-1, F35D2.1, mthf-1, akir-1, cyp-33C8, abl-1, smg-2, sms-1, swsn-4, epg-8, tram-1, pqn-21, mbk-1, T19D12.1, Y48G1C.8, lig-4,
npr-32, F47F2.1, math-35, C03B1.7, ugt-44, eor-2, Y41G9A.5, kqt-1, ins-30, gbb-1, sru-8, lips-5, C33D3.3, Y102A11A.2, K08B12.1, T16G1.2, taf-3, tbca-1, inx-1, lonp-1, gid-2, myrf-1, egl-4, F32B5.6, fubl-2,
spc-1, F15B9.6, W09G12.7, marc-5, ZC123.1, unc-42, cyp-13A5, sym-4, ceh-38, wip-1, lsy-22, jamp-1, olrn-1, uba-1, sorb-1, ckb-2, lin-66, alh-3, F09G2.2, tni-3, nhr-91, moe-3, slr-2, T13H5.1, atg-4.2,
F55A4.4, lev-10, F16B3.2, casy-1, cyp-33A1, srv-1, F27D4.6, W01C8.5, ras-1, Y105C5A.14, F10C2.3, znf-782, H05C05.1, C54G4.5, T10D4.6, sli-1, rde-1, eaf-1, zip-11, nlp-9, bli-4, M02E1.1, ugt-55, nhr-136, F53F4.12,
mcp-1, bath-44, mapk-15, frm-5.2, gdh-1, C38D9.2, nhr-113, K01A2.10, C24A8.6, cit-1.1, fbxa-69, T23G5.2, pir-2, vab-23, epg-5, ced-10, lir-2, sec-23, C52B9.8, K07H8.9, dpl-1, hrpf-1, ect-2, clec-186, C02D5.2,
C41A3.2, dlk-1, B0507.1, F20C5.6, F47B7.2, egrh-1, gldi-3, Y65B4BL.1, C30B5.2, K10B3.5, C05G5.3, nhr-65, pms-2, jac-1, dgk-1, K02E7.6, dgk-4, ZC196.1, ace-3, fshr-1, gldi-2, lmd-3, frm-5.1, fbxa-146, Y38C1AB.5,
nhr-79, T07F12.4, pmk-2, smg-6, dbd-8, Y119D3B.12, fbn-1, K03B4.2, Y46H3C.5, C44C1.1, F49E8.6, klp-4, nhr-49, clp-4, rict-1, spia-1, sto-5, txt-9, gyg-1, dyc-1, Y75B8A.6, mys-4, nas-15, ekl-4, C15C8.4,
nmtn-1, pck-1, nud-2, Y105E8A.13, rev-1, tag-278, pqn-20, dve-1, eat-16, C14A11.6, C05D11.13, T04B8.5, ndx-7, Y20F4.4, K02F3.12, ZK484.3, pifk-1A, cey-4, idh-2, nlp-16, F57B7.2, rol-6, C34F6.7, smg-1, C39D10.8,
C26B9.1, ulp-1, F25E5.8, mdt-6, C06A6.2, lim-9, klp-3, F46B6.5, sprr-1, rsd-3, lin-18, R02D5.1, C06E7.2, F44E2.4, nhr-23, cyd-1, pigo-1, fbxa-180, K03A11.5, cyp-13A2, C14H10.2, dlgr-1, K09E9.3, unc-23, cest-4,
dmd-7, hrpu-1, egg-6, C18C4.7, rcan-1, ceh-36, wdr-62, nlp-53, ldb-1, K01A2.3, ears-2, vps-11, trcs-2, qua-1, plc-1, sup-12, lpl-1, cpr-1, tag-52, sem-4, H28G03.2, gmeb-2, C29H12.2, smd-1, C32D5.11,
C54D10.5, lin-25, tars-1, gei-1, C37C3.2, npp-4, Y43F4A.1, abts-3, ahr-1, sax-7, ZC443.4, cst-2, dmd-6, F59C12.3, pptr-1, F13B6.3, nhr-161, let-805, elk-2, vps-52, mpk-1, wrt-2, islo-1, Y57G11C.22, coq-1,
Y105C5A.15, sfxn-5, F55D12.5, spt-16, egl-43, Y69A2AR.16, vps-15, hmg-1.1, F53C11.1, adh-1, Y55D5A.1, Y71H2B.2, sea-2, C16A3.6, osm-1, igcm-1, lin-11, rgs-6, F09F7.5, nhx-5, sec-12, ptc-1, math-41, clip-1, rnp-9,
gld-1, srgp-1, M116.5, shc-2, ZK637.14, C34D1.4, F22E5.13, C15F1.2, max-2, E02H9.2, arrd-17, mask-1, Y82E9BR.14, glp-4, epc-1, ccf-1, ZK858.6, Y55B1BL.1, F57H12.6, klu-1, F46G10.2, nmy-2, mif-4, dmd-9, B0491.6,
lron-12, cdh-12, zoo-1, bam-2, plc-4, acr-19, hmg-1.2, cTel55X.1, aha-1, twk-17, alh-11, par-5, H06I04.3, F42G4.5, F33G12.3, Y50D4C.5, tmem-184, lit-1, C04E12.4, nhr-133, lsy-12, nol-56, C35D10.12, crn-7, guk-1,
evl-14, syg-1, C29H12.6, F22H10.2, fli-1, apb-1, unc-9, Y73C8B.2, mca-1, F49E2.2, noah-1, obr-3, gck-1, C16H3.3, apt-9, pde-2, T16G1.6, R04A9.3, npp-24, F34H10.3, pod-2, osgn-1, C32E12.4, cls-3, eva-1,
klp-20, dhhc-7, sao-1, ucr-2.2, acox-1.1, E02D9.1, ZK1240.3, zip-3, ags-3, nlp-81, unc-76, ZC247.2, lap-2, unc-18, grk-1, ksr-1, C50F7.5, ckb-1, ile-1, gpa-2, zfh-2, nhr-100, ten-1, ins-4, H03A11.2,
nhr-62, nlp-5, gpr-158, clec-155, nhr-84, daf-12, M01B12.4, trp-2, ztf-8, let-19, miz-1, sams-4, nsy-1, C35B1.2, nuaf-7, M163.1, xpf-1, dpf-6, slc-36.2, akap-17A, pqn-41, elo-3, ppat-1, eel-1, bli-1,
C01C4.3, daf-2, fld-1, F53E10.1, rnh-1.0, tra-1, dpy-6, alg-1, unc-5, math-28, F47D12.9, set-3, T01B7.5, mtk-1, cah-3, ric-3, T27A10.6, vpr-1, col-103, nhr-3, kqt-2, cnk-1, F11D11.3, H04M03.12, flad-1,
math-3, F11G11.5, mtr-4, T23B12.6, uaf-1, mua-6, aak-2, sca-1, rme-6, H27A22.1, eps-8, C13F10.1, fbxa-67, rnp-1, cey-1, F14B8.5, hil-3, cab-1, T03F1.6, F44E2.7, dnj-8, ZC443.3, lon-3, frm-7, gtl-1,
szy-20, enpp-1, unc-40, wrt-1, K09F5.6, C17B7.5, mul-1, sumv-2, exc-4, asp-6, nhr-213, rsp-2, mdt-8, ric-7, din-1, F18C5.5, K11H12.4, Y94H6A.3, F18A11.5, C17H11.2, paf-2, F17E5.2, nssp-83, gcn-1, daf-1

Structure: PVD
Neuron class of two interneurons with cell bodies situated laterally in the posterior body.
Identifier: WBbt:0006831
Parent terms: is a interneuron; is a mechanosensory neuron
Child terms with annotated genes: PVDR (109); PVDL (279)
